Organism: Homo sapiens
Source: Harmonizome dataset CCLE Cell Line Gene Mutation Profiles
Set type: cell line
Association: gene-cell line associations by mutation of gene in cell line
Measurement: gene mutation by hybrid capture sequencing

Genes (105):
- CHD1 (chromodomain helicase DNA binding protein 1)
- CLTCL1 (clathrin heavy chain like 1)
- CDK17 (cyclin dependent kinase 17)
- PPP3R2 (protein phosphatase 3 regulatory subunit B, beta)
- YES1 (YES proto-oncogene 1, Src family tyrosine kinase)
- GUCY2C (guanylate cyclase 2C)
- NFATC1 (nuclear factor of activated T cells 1)
- LRP1B (LDL receptor related protein 1B)
- CASP8 (caspase 8)
- PNCK (pregnancy up-regulated nonubiquitous CaM kinase)
- PLD1 (phospholipase D1)
- TTN (titin)
- KLK7 (kallikrein related peptidase 7)
- FBN2 (fibrillin 2)
- ABL1 (ABL proto-oncogene 1, non-receptor tyrosine kinase)
- NFIA (nuclear factor I A)
- RPS6KL1 (ribosomal protein S6 kinase like 1)
- RBPJ (recombination signal binding protein for immunoglobulin kappa J region)
- NR1H2 (nuclear receptor subfamily 1 group H member 2)
- GRIA3 (glutamate ionotropic receptor AMPA type subunit 3)
- NRAS (NRAS proto-oncogene, GTPase)
- MTMR11 (myotubularin related protein 11)
- VEGFC (vascular endothelial growth factor C)
- ATRX (ATRX chromatin remodeler)
- NCAM1 (neural cell adhesion molecule 1)
- BMP4 (bone morphogenetic protein 4)
- BTG1 (BTG anti-proliferation factor 1)
- CDK11B (cyclin dependent kinase 11B)
- PI4KB (phosphatidylinositol 4-kinase beta)
- TP53 (tumor protein p53)
- CXCL12 (C-X-C motif chemokine ligand 12)
- COL14A1 (collagen type XIV alpha 1 chain)
- FN1 (fibronectin 1)
- ILK (integrin linked kinase)
- PMS1 (PMS1 homolog 1, mismatch repair system component)
- ALPK2 (alpha kinase 2)
- KDM6A (lysine demethylase 6A)
- NPR1 (natriuretic peptide receptor 1)
- RGL3 (ral guanine nucleotide dissociation stimulator like 3)
- TGS1 (trimethylguanosine synthase 1)
- STK25 (serine/threonine kinase 25)
- NEK3 (NIMA related kinase 3)
- CHD9 (chromodomain helicase DNA binding protein 9)
- SSU72 (SSU72 homolog, RNA polymerase II CTD phosphatase)
- MECOM (MDS1 and EVI1 complex locus)
- CREBBP (CREB binding lysine acetyltransferase)
- NPM1 (nucleophosmin 1)
- MAML3 (mastermind like transcriptional coactivator 3)
- AKAP12 (A-kinase anchoring protein 12)
- AAK1 (AP2 associated kinase 1)
- CEP43 (centrosomal protein 43)
- NCOA3 (nuclear receptor coactivator 3)
- ITGA10 (integrin subunit alpha 10)
- ESR1 (estrogen receptor 1)
- PASK (PAS domain containing serine/threonine kinase)
- LMNA (lamin A/C)
- TMEM123 (transmembrane protein 123)
- ADAM17 (ADAM metallopeptidase domain 17)
- CHUK (component of inhibitor of nuclear factor kappa B kinase complex)
- PAX3 (paired box 3)
- AFF4 (ALF transcription elongation factor 4)
- LIFR (LIF receptor subunit alpha)
- PTPRD (protein tyrosine phosphatase receptor type D)
- CDKN1A (cyclin dependent kinase inhibitor 1A)
- ITPR2 (inositol 1,4,5-trisphosphate receptor type 2)
- SMAD4 (SMAD family member 4)
- MAP3K1 (mitogen-activated protein kinase kinase kinase 1)
- ADAM28 (ADAM metallopeptidase domain 28)
- APC (APC regulator of Wnt signaling pathway)
- TP63 (tumor protein p63)
- MSN (moesin)
- XPO5 (exportin 5)
- TRPS1 (transcriptional repressor GATA binding 1)
- ABI1 (abl interactor 1)
- CACNB2 (calcium voltage-gated channel auxiliary subunit beta 2)
- AKAP9 (A-kinase anchoring protein 9)
- HIF1A (hypoxia inducible factor 1 subunit alpha)
- UBR5 (ubiquitin protein ligase E3 component n-recognin 5)
- CYP24A1 (cytochrome P450 family 24 subfamily A member 1)
- PDE4DIP (phosphodiesterase 4D interacting protein)
- ETV1 (ETS variant transcription factor 1)
- PCP4L1 (Purkinje cell protein 4 like 1)
- HGF (hepatocyte growth factor)
- EXT1 (exostosin glycosyltransferase 1)
- RECQL4 (RecQ like helicase 4)
- LZTR1 (leucine zipper like post translational regulator 1)
- PTTG1 (PTTG1 regulator of sister chromatid separation, securin)
- FANCA (FA complementation group A)
- TEC (tec protein tyrosine kinase)
- CAMK2A (calcium/calmodulin dependent protein kinase II alpha)
- PIK3CG (phosphatidylinositol-4,5-bisphosphate 3-kinase catalytic subunit gamma)
- TSHR (thyroid stimulating hormone receptor)
- DDR2 (discoidin domain receptor tyrosine kinase 2)
- PRKDC (protein kinase, DNA-activated, catalytic subunit)
- RASGRF1 (Ras protein specific guanine nucleotide releasing factor 1)
- CYFIP1 (cytoplasmic FMR1 interacting protein 1)
- EPHA6 (EPH receptor A6)
- FOS (Fos proto-oncogene, AP-1 transcription factor subunit)
- TGFBR1 (transforming growth factor beta receptor 1)
- ROS1 (ROS proto-oncogene 1, receptor tyrosine kinase)
- ROBO2 (roundabout guidance receptor 2)
- SUZ12 (SUZ12 polycomb repressive complex 2 subunit)
- CNTN6 (contactin 6)
- STK31 (serine/threonine kinase 31)
- MAP3K14 (mitogen-activated protein kinase kinase kinase 14)

Set: CAL27
Human tongue squamous cell carcinoma established from the poorly differentiated squamous cell carcinoma of the tongue removed from a 56-year-old man before treatment in 1982. (BRENDA Tissue and Enzyme Source Ontology, BTO_0000921)
